Organism: Mus musculus
Source: miEAA, miRWalk GO mature

microRNAs (12):
- mmu-miR-425-5p
- mmu-miR-181a-5p
- mmu-miR-124-3p
- mmu-miR-26a-5p
- mmu-miR-362-5p
- mmu-miR-301b-3p
- mmu-miR-34b-5p
- mmu-miR-340-5p
- mmu-miR-297a-5p
- mmu-miR-183-5p
- mmu-miR-17-5p
- mmu-miR-324-3p

microRNA set: GO0030295 protein kinase activator activity
